tail vertebra
Mus musculus, Alliance of Genome Resources curated wild-type expression

Identifier: EMAPA:18374
Parent terms: is a vertebra; part of axial skeleton tail region
Aspect: anatomical structure

Genes expressed here (13):
- Pax9 (paired box 9): (TS24, RNA in situ) PMID:7649395
- Col6a6 (collagen, type VI, alpha 6): (TS28, immunohistochemistry) PMID:24563484
- Col6a3 (collagen, type VI, alpha 3): (TS28, immunohistochemistry) PMID:24563484
- Trpv4 (transient receptor potential cation channel, subfamily V, member 4): (TS28, knock-in reporter) PMID:33620083
- Bmp6 (bone morphogenetic protein 6): (TS28, RNA in situ) PMID:19378260
- Pthlh (parathyroid hormone-like peptide): (TS28, RNA in situ) PMID:19378260; (TS27, knock-in reporter) PMID:16355280
- Lasp1 (LIM and SH3 protein 1): (TS28, RNA in situ) PMID:19378260
- Col1a1 (collagen, type I, alpha 1): (TS28, RNA in situ) PMID:19378260
- Col2a1 (collagen, type II, alpha 1): (TS28, RNA in situ) PMID:19378260
- Ihh (Indian hedgehog): (TS28, RNA in situ) PMID:19378260
- Col10a1 (collagen, type X, alpha 1): (TS28, immunohistochemistry) PMID:19378260
- Pax1 (paired box 1): (TS26, RNA in situ) PMID:19378260
- Ccn2 (cellular communication network factor 2): (TS24, RNA in situ) PMID:15981023; (TS27, RNA in situ) PMID:15981023
